# jun-1 (BZIP domain-containing protein;Transcription factor jun-1)

Organism: Caenorhabditis elegans
Source: TFLink, small- and large-scale evidence

Targets (1374):
tag-353, sop-3, cyp-33C7, ugt-4, phip-1, unc-115, set-21, clec-150, vps-60, rbc-1, nasp-2, npp-6, prpf-4, xbp-1, cku-80, cct-7, mrp-3, elt-2, tag-340, abtm-1, nep-26, adh-1, rde-2, gfi-3, hxk-3,
zip-1, rps-6, math-33, cyp-33A1, gtbp-1, dnj-19, crml-1, marb-1, cpt-2, nduf-2.2, clpp-1, egl-4, hsp-110, hil-3, fbxc-29, nhr-88, rheb-1, sir-2.1, lido-7, mig-38, kel-3, drr-2, etr-1, ucr-1, crh-1,
ech-2, dod-23, larp-5, mrpl-47, ltah-1.2, rft-2, abhd-5.2, madf-2, erfa-3, atf-4, pdi-6, glit-1, tofu-1, nhr-256, pho-9, mrpl-17, eif-2Bbeta, mtm-5, nol-58, cnk-1, trpl-5, dhs-13, lec-11, gei-4, bcmo-2,
ppk-3, sor-3, ubxn-2, imb-3, rack-1, lin-15B, set-6, ets-6, hpr-17, ida-1, fkh-7, nol-56, syx-5, scpl-3, dyn-1, dnj-22, plp-2, klp-18, spat-2, madf-10, taf-6.2, lin-38, chd-1, pfd-3, aha-1,
epg-7, emb-5, lsy-2, rpl-35A, rpl-6, alh-9, srh-166, cyp-13A1, ufd-3, nifk-1, rpl-29, txbp-3, plpp-1.1, lsm-6, cox-4, cyp-33C8, pph-4.1, isw-1, rnf-121, ash-2, srh-269, pfs-2, fbxb-72, cyp-33C5, asp-6,
piit-1, czw-1, vps-51, ipla-7, pqn-70, rpn-2, his-4, imp-3, sgt-1, urm-1, metl-17, adk-1, sly-1, clec-78, slrp-1, mog-4, his-3, mrpl-55, nhr-255, adah-1, ehbp-1, dpyd-1, nstp-6, ifd-1, zyg-11,
pcp-1, cpl-1, prk-2, figl-1, gsr-1, pfd-1, SRP54, dhhc-10, lys-7, nhr-143, lmtr-3, fahd-1, unc-108, snr-4, elo-9, dpy-22, try-3, dcn-1, nhr-50, sgca-1, lipl-5, rps-18, ntl-2.1, ccnk-1, mrpl-37,
btbd-10, ddx-17, copz-1, nhr-66, lntl-1, cytb-5.1, cpi-1, mdt-1.2, eas-1, ppfr-1, dhs-25, sptf-2, cpsf-1, ears-2, clec-104, npp-12, clec-51, cpr-4, gst-13, alh-1, cct-6, cdk-7, col-63, cbp-1, sfxn-1.5,
phb-2, vha-9, ndk-1, rbg-3, rfip-1, txdc-9, praf-3, madf-11, rbm-39, vha-1, ifbp-1, smr-1, adm-2, eef-1B.1, rgef-1, atg-18, mcrs-1, clec-75, rpl-24, ubql-1, ccz-1, ugt-26, nipa-1, nhr-35, pbrm-1,
cul-3, W01C8.5, simr-1, ekl-4, spg-7, supr-1, wee-1.3, alg-2, nrde-4, zip-9, rps-3, tbb-1, vpr-1, ric-3, mek-5, haf-9, din-1, swt-4, vdac-1, cox-5B, mdt-22, mtm-3, snx-6, nhr-119, jtr-1,
aqp-1, usp-39, nra-2, taf-12, rpl-39, sre-23, dhs-21, sta-2, ergi-3, hmg-20, dlhd-1, rde-8, mak-2, nhr-291, vhp-1, arf-1, hmg-1.2, egg-5, hpo-29, sys-1, acl-6, nhr-99, fbxa-158, amt-4, skn-1,
hmgs-1, gst-42, nipi-3, clec-5, cpn-3, col-93, asp-9, serp-1.1, rpl-5, mdh-2, mppb-1, dpy-26, sel-10, set-16, mrps-7, xdh-1, cgh-1, tos-1, ced-5, hrpu-1, ets-4, aat-7, dgat-2, mrp-2, asg-2,
cest-5.1, sulp-2, spt-16, cup-2, kbp-4, rpl-12, hpo-34, atg9, snf-6, lpd-6, srh-308, dad-1, ruvb-1, pdr-1, dhs-8, sel-9, hsr-9, swp-1, smgl-1, memb-1, scc-1, atp-5, mekk-3, lit-1, vps-33.1,
npp-14, rps-12, nhr-203, spn-4, clc-1, tank-1, wdr-46, unc-60, nlt-1, sec-3, ubq-1, cept-2, rpl-26, rps-23, swsn-6, pcp-3, uri-1, rpl-7A, kin-14, pck-2, fbxa-3, mdl-1, lig-4, rae-1, nol-10,
mif-4, nhr-57, spat-3, let-70, wapl-1, ugtp-1, cest-24, mif-3, num-1, ugt-49, ceclc-5, pmk-3, twk-33, sld-2, nhr-48, met-1, vha-16, nstp-10, egl-30, cyn-4, acs-7, lin-36, jun-1, ckb-4, aps-3,
clu-1, fce-2, rpn-3, chd-7, set-4, inx-16, cebp-1, unc-14, sri-5, cyc-1, atfs-1, akir-1, seip-1, acs-2, pitr-1, nhr-237, mma-1, alx-1, zip-5, rsp-8, zip-4, kgb-1, trap-3, lin-9, hrpk-1,
spp-8, pdi-2, nhr-112, nhr-85, try-5, mtm-9, tax-6, bag-1, hpo-18, unc-85, aex-4, sma-2, tag-77, hmit-1.3, ech-1.2, timm-17B.1, rab-5, cnb-1, lys-4, drd-1, gst-22, tent-5, toc-1, rsp-2, imp-2,
brc-1, fbxb-85, lec-4, sri-39, clp-4, psf-1, tir-1, ppm-1.A, his-2, sco-1, col-147, sta-1, smd-1, ran-4, tom-1, elo-1, uev-1, rsp-3, nrde-2, ppm-2, lrk-1, cest-25, eel-1, egl-13, clec-43,
tmem-107, grk-1, sop-2, cox-6A, unc-23, klc-1, aco-2, ife-2, rpl-11.2, zipt-9, rpl-13, mel-26, fkb-6, ins-35, spd-5, gtsf-1, mpst-3, mob-2, gln-1, rps-24, act-1, cox-14, islo-1, hpo-15, xbx-9,
pafo-1, hrg-1, romo-1, wht-7, gcy-33, bath-42, pab-2, asd-1, lin-46, chst-1, ahsa-1, rmh-2, ucr-2.1, rsp-6, pde-12, rad-54.L, rpl-22, rga-1, rpl-32, frg-1, scyl-1, uggt-1, pinn-1, nog-1, fbxa-80,
sftb-1, eor-2, clec-72, sec-16A.2, his-24, cyp-33C6, unc-33, ain-1, lys-8, math-20, ric-19, mog-1, ran-5, snr-1, ndc-80, prx-6, rsp-7, akt-2, plrg-1, ogt-1, npp-18, rps-4, atm-1, sec-61.B, rpsa-1,
atp-1, let-607, enu-3.1, spd-1, ugt-64, twk-5, rps-19, ifg-1, ubc-7, mrps-21, rpb-11, col-38, maph-1.1, pifk-1B, cdr-4, gst-20, hxk-2, lgg-2, eif-3.D, acs-19, san-1, uba-2, lin-54, fbxb-96, nuaf-1,
atg-9, crh-2, ufd-2, srz-62, pho-14, knl-3, cdl-1, paa-1, spp-5, apb-1, usp-14, gmps-1, tbc-6, dscc-1, haf-7, rom-1, dld-1, ego-2, pqn-27, clec-36, abcf-3, pdhb-1, thoc-7, cJTB-like, ztf-3,
mrg-1, pptr-2, ccch-3, pde-6, ima-2, rsp-5, imb-1, rps-27A, lin-23, srh-16, wwp-1, smu-1, snr-3, metl-1, vbh-1, mbf-1, FKBP-2, vha-12, hrpf-2, acox-1.1, knl-2, unc-45, acl-2, col-72, cct-1,
mboa-7, cyn-1, ubc-6, cdap-2, epc-1, nhr-32, hst-2, ant-1.1, mdt-18, htz-1, bra-1, sdc-2, cpf-1, npp-9, sax-1, cox-5A, mrpl-15, clec-126, rbr-2, rpl-31, slc-36.4, lipl-2, cyn-10, aip-1, hlh-30,
bath-25, jmjd-1.2, rpl-30, top-2, cox-6B, spr-2, cysl-3, ile-2, rbd-1, glr-6, ncs-2, rpl-36A, wdr-23, daf-10, mrpl-40, wve-1, fust-1, algn-14, pcrg-1, rps-5, sup-35, nhr-34, bmy-1, emr-1, nas-29,
ubxn-1, asah-2, cas-1, npp-3, rps-17, fkb-2, pnk-1, nhr-58, fat-3, dnj-13, rpl-18, clic-1, epn-1, wts-1, snx-3, slc-25A42, athp-1, prp-8, gmeb-1, twf-2, cogc-2, osta-3, act-5, unc-116, dnj-11,
tiar-2, cyp-37B1, srpa-68, spk-1, hsp-90, nhr-55, immt-1, set-2, lsm-7, cel-1, gsy-1, mrpl-45, rsu-1, pdhk-2, nuo-1, aagr-2, eif-3.I, nex-1, rnf-145, dlk-1, lin-66, hgo-1, eif-2gamma, sec-24.1, fbxa-24,
aka-1, tbcd-1, ztf-9, nola-3, hex-3, mdt-6, rpl-3, zfp-3, fipp-1, npp-8, tin-9.1, hinf-1, pms-2, ify-1, atf-6, lsm-5, rpl-28, tag-65, lin-49, cyc-2.1, oatr-1, sir-2.2, lec-6, aars-2, npp-22,
vps-25, suca-1, ptrn-1, csb-1, mrpl-28, lgg-3, ctf-4, spcs-2, ile-1, sep-1, snx-1, atx-2, hrpu-2, gfl-1, arp-11, mccc-1, mrpl-12, clec-60, nhr-80, tag-342, prp-19, mex-1, tba-2, pals-2, unc-16,
erfa-1, thoc-5, cfim-1, rbm-12, dhhc-9, eef-1B.2, rpb-3, rme-4, fau-1, sma-10, rpa-2, rom-4, lep-2, ugt-18, cap-2, hrpa-1, git-1, cyp-13A2, dot-1.1, rgs-5, exos-8, aipl-1, pash-1, ckc-1, ifet-1,
cdk-5, clec-26, fbxc-28, C51G7.1, cdt-1, tipn-1, swsn-3, rpl-35, nspc-17, orc-5, nprt-1, unc-94, cest-10, dpy-23, did-2, rps-21, fbxa-60, mtx-1, trap-1, tbck-1, mig-5, lec-1, tag-325, ubxn-3, sym-4,
dnj-9, math-37, nhr-68, arrd-19, cebp-2, hmg-6, dagl-2, aly-2, rpl-18A, cls-3, mrps-16, ssup-72, rpb-12, nhr-104, usp-3, syf-2, rga-8, timm-23, dlg-1, clec-168, npp-13, fipr-17, pqn-59, mys-1, taf-11.3,
chmp-7, taap-1, algn-5, hmp-1, ipla-6, asb-2, miz-1, ekl-1, cyk-4, rpl-36, rib-2, edc-4, chaf-2, snpc-3.4, cyn-7, gcy-28, maa-1, pud-3, tbc-14, pqn-51, spas-1, ipla-2, hsp-1, rpl-23, col-117,
ceh-38, pmt-1, eif-3.H, tbc-11, rmd-2, frm-2, nhr-97, perm-3, cdk-9, cpf-2, rsf-1, cdk-11.2, egl-21, reps-1, rpl-21, fbxa-19, srw-86, rtcb-1, hpo-9, oac-14, ddx-15, cyp-25A2, sdz-1, tasp-1, vps-4,
unc-11, fat-4, nhr-8, mmcm-1, Y74C10AM.1, lgg-1, scl-2, clip-1, eif-3.C, spe-39, mboa-3, swsn-1, srg-13, pas-4, hyls-1, pus-1, dnj-20, nhr-206, nurf-1, rde-4, bet-2, ldp-1, iff-2, ftt-2, osgl-1,
rsa-2, scav-6, phf-34, fbxa-59, dhs-3, mcm-2, sip-1, asp-12, lin-28, hat-1, evl-14, smgl-2, disl-2, gpap-1, gst-44, tag-124, snt-2, snx-13, emb-4, hmit-1.1, atad-3, sec-15, nhr-47, crt-1, dhhc-1,
cap-1, dbt-1, snfc-5, rad-54.L2, mans-3, rpl-37A, kin-1, trap-2, lst-6, isy-1, ntl-11, sri-38, asp-8, efl-1, dnj-16, allo-1, faah-2, gcy-35, bir-2, puf-9, ubc-3, ints-4, nhr-247, aakg-4, aqp-9,
attf-3, syd-2, tufm-1, har-1, ubc-25, pvf-1, his-48, agt-2, lin-35, nhr-49, spe-48, nhr-121, sre-48, pig-1, nhr-56, wht-3, pbs-1, unc-76, srr-4, cdc-6, cwc-15, gcn-1, jhdm-1, wip-1, hlh-11,
tag-280, mai-2, rbc-2, ucr-2.2, haf-3, sms-2, tomm-20, ruvb-2, fbxa-90, nsf-1, rpl-17, coa-3, clec-41, mcm-7, rpl-15, gst-27, nxf-1, chin-1, kle-2, dnj-28, spc-1, emb-1, nhl-2, fib-1, ubc-19,
dhc-3, pqn-42, clh-5, daf-15, oac-49, ttc-7, pqn-87, dnc-1, farl-11, dnsn-1, saeg-1, srg-20, rpl-7, str-39, shpk-1, paqr-2, nhx-2, ppm-1.G, dnj-12, clsp-1, hacd-1, rnf-1, del-5, eif-3.J, tim-1,
rps-15A, let-858, mpz-3, cyb-1, ugt-44, ife-3, pdi-3, sec-61.G, sqv-3, mrpl-23, icd-2, ugt-20, lbp-3, slc-30A9, aps-1, cnnm-2, rpl-4, fbxa-79, dlc-1, lron-10, ima-1, rps-15, drap-1, rab-14, alg-5,
nhl-3, nhr-142, mdt-19, cts-1, sqd-1, rbm-7, eef-2, dvc-1, baf-1, vha-13, acin-1, lin-7, rpb-7, wrm-1, rme-1, glo-4, zip-2, sas-4, spp-14, rfc-4, zak-1, pabp-2, icd-1, tbb-2, mrck-1,
cul-4, nbet-1, sax-2, mrps-31, cgt-3, hsp-6, gid-8, tmbi-4, agl-1, dnj-10, gmn-1, vnut-1, srv-1, sdha-1, trm-2A, nhr-178, cash-1, rbm-25, lin-40, rpl-9, wrb-1, daf-22, tag-322, rpl-41.2, his-1,
mes-2, let-630, clec-170, spe-46, paqr-1, clec-241, gob-1, hsp-60, mans-1, tat-4, ttr-44, sek-3, gbh-2, ahcy-1, srh-2, pola-1, rps-27, rsl-24D1, aakg-5, ska-1, fkb-7, pals-24, pcaf-1, abcf-2, dpm-3,
chil-23, sas-5, acs-14, mom-1, ivns-1, gst-12, mpc-1, clec-82, hsp-3, ceeh-1, rps-28, malt-1, gakh-1, mep-1, rpn-9, fbxa-50, vps-32.1, cec-5, daf-41, lin-59, epg-6, symk-1, rpl-14, chk-1, acbp-6,
hst-6, stc-1, idhb-1, npp-20, lem-4, clec-240, clec-265, col-71, nhr-105, akap-17A, micu-1, nucb-1, zwl-1, pqn-71, rps-26, mcm-10, phm-2, npp-19, btf-1, ins-39, srz-56, rpl-38, tsp-2, isp-1, nos-3,
lpd-2, sti-1, abhd-3.2, zfp-1, irg-4, sucl-1, mnk-1, abl-1, tmed-10, lis-1, lpd-7, mask-1, rab-11.1, rocf-1, mrt-2, spr-1, nhx-5, acy-1, taf-4, rbg-1, gex-3, ints-1, sma-9, rps-14, clec-67,
coel-1, eef-1G, aars-1, ipla-1, mtcu-2, srj-49, otpl-3, pab-1, mrpl-49, dct-16, inx-15, cpr-3, natc-1, acdh-9, fbxa-63, cls-2, ttx-7, fmo-2, ztf-7, mes-6, smc-5, rab-7, cyp-13A5, rps-20, pgph-3,
scc-2, epg-4, nhr-207, nmat-2, set-26, ced-9, nhr-193, aat-3, snrp-40.1, cdc-48.1, clec-140, rsr-1, eif-3.E, lin-53, usp-48, nhr-31, vps-2, jmjd-4, ints-5, atp-3, eef-1A.1, pcn-1, acy-3, sar-1, mut-15,
vha-15, mrps-17, fut-2, adr-1, plc-2, bath-36, pkc-3, cav-2, fbxc-19, suco-1, zip-3, grp-1, acox-1.5, rpn-5, tub-2, selt-1.1, mbk-1, xnd-1, nfm-1, otub-2, ska-3, tre-1, dnj-14, cids-2, rpl-23A.2,
frm-4, gad-1, uggt-2, rps-10, hpr-9, misc-1, larp-1, teg-1, ifc-1, ptp-4A2, tsp-21, tag-281, snb-1, acer-1, rab-18, snr-2, vha-8, manf-1, ttr-45, mdf-2, lev-9, myrf-1, hel-1, mlk-1, mars-1,
col-2, ari-2, acl-1, par-2, ubq-2, prcc-1, srr-10, chat-1, suds-3, rpl-10a, nefr-1, copb-2, madf-9, attf-2, eif-3.B, act-2, atp-2, rpt-2, mrp-5, mev-1, irg-2, szy-20, rbg-2, dyf-3, rsp-1,
ccar-1, rnt-1, sec-61.A, rpn-11, pkc-2, smg-8, pfd-6, mcm-4, bli-6, act-3, hcp-6, ndx-6, fbxb-88, rps-29, fbxb-58, snr-6, pigm-1, lgl-1, ctg-2, egl-44, msra-1, pas-5, mcu-1, polh-1, snap-1,
rps-3A, alg-1, srr-2, vig-1, cyn-3, fbxa-35, epg-8, ttr-41, ints-9, mafr-1, mpz-5, cnt-1, enpl-1, lst-5, ulp-2, cct-8, gsp-2, cup-14, snu-66, ddp-1, ugt-53, clec-8, cbl-1, col-185
